Relations of Homo sapiens GIPR in curated interaction databases, through Pathway Commons

GIPR interacts with GCG (IntAct/DIP) [PMID 17715056]; GIP (IntAct/DIP/BioGRID/HPRD) [PMID 15655707, 17715056]; LNX1 (BioGRID) [PMID 22889411]; TAF1 (BIND) [PMID 12808131].